Phenotype: majority die during pupal stage
Species: Drosophila melanogaster
Database: FlyBase phenotype annotations (phenotypic class, or the anatomical structure affected)
Description: A phenotype of a population that is the death of the majority of animals in that population during the pupal stage.
Identifier: FBcv:0002034
Parent terms: is a majority die during P-stage; is a some die during pupal stage
Child terms with annotated genes: lethal - all die during pupal stage (26)
Aspect: phenotypic class

Genes whose perturbation gives this phenotype (8):
- Dmtn (Dementin): Dmtn<e01970> (recessive) PMID:23409049
- FoxP (Forkhead box P): FoxP<del> (recessive) PMID:30753188
- hop (hopscotch): hop<Tum> (heat sensitive) PMID:31891940
- Khc (Kinesin heavy chain): Khc<S246F> PMID:29728423; Khc<E177K.S246F> PMID:29728423
- NAT1 (NAT1): NAT1<ex1> PMID:17716306
- Set2 (SET domain containing 2): Set2<1> PMID:30833342
- step (steppke): step<k08110> PMID:23549788
- Usp5 (Ubiquitin specific protease 5): Usp5<UAS.cKa> (heat sensitive) PMID:25806519

Further genes annotated to more specific terms (25):
Atg1, ball, Cad96Ca, caz, CIA30, Det, ecd, Fbxl7, Flacc, fru, MED15, MED19, MESR4, Nrd1, Orc1, pasha, pcm, PolE2, ptc, Ptpa, RanGAP, Rpt1, sicily, SMC6, Utx
